# procollagen glucosyltransferase activity

Organism: Bos taurus
Source: Gene Ontology annotations
Aspect: molecular function
Evidence codes: IBA biological aspect of ancestor; IEA electronic annotation

Catalysis of the reaction: UDP-glucose + 5-(D-galactosyloxy)-L-lysine-procollagen = UDP + 1,2-D-glucosyl-5-D-(galactosyloxy)-L-lysine-procollagen.

Genes annotated directly (1):
- PLOD3 (procollagen-lysine,2-oxoglutarate 5-dioxygenase 3): enables, IBA; IEA

Identifier: GO:0033823
Parent terms: is a glucosyltransferase activity; is a catalytic activity, acting on a protein
